GO term: ubiquitin-modified histone reader activity
Species: Gallus gallus
Database: Gene Ontology annotations
Description: A histone reader that recognizes a histone bearing a ubiquinated lysine residue.
Identifier: GO:0061649
Synonyms: ubiquitin modification-dependent histone binding
Parent terms: is a ubiquitin-modified protein reader activity; is a histone reader activity
Aspect: molecular function
Evidence codes: IBA biological aspect of ancestor; IEA electronic annotation

Genes annotated directly (4):
- UIMC1 (ubiquitin interaction motif containing 1): enables, IBA; IEA
- TP53BP1 (tumor protein p53 binding protein 1): enables, IEA
- RNF169 (ring finger protein 169): enables, IEA
- JARID2 (jumonji and AT-rich interaction domain containing 2): enables, IEA
